# cystoblast division (GO:0007282)

Organism: Drosophila melanogaster
Source: FlyEnrichr library GO Biological Process GeneRIF Predicted zscore
Set type: genes predicted for the term from their co-expression with genes already linked to it

Genes (33):
Apc2, Utx, gro, Prp40, exd, mod(mdg4), Cp190, shg, CoRest, wls, Su(var)3-9, jing, pod1, mbt, jumu, Cbp80, hpo, pzg, CtBP, Hmr, gammaTub23C, smo, HDAC1, Hel25E, Ada3,
nito, egg, Chro, Wnt5, tgo, pnut, Lac, Spt6
